# Noonan syndrome-like disorder with loose anagen hair

Organism: Danio rerio
Source: Alliance of Genome Resources disease annotations
Evidence codes: IEA electronic annotation; TAS traceable author statement

A RASopathy that is characterized by macrocephaly, high forehead, wide-set eyes or hypertelorism, palpebral ptosis, and low-set and posteriorly rotated ears, pluckable, sparse, thin and slow-growing hair, frequent congenital heart defects, darkly pigmented skin with eczema or ichthyosis, short stature and developmental delay.

Associated genes (1):
- shoc2 (SHOC2 leucine rich repeat scaffold protein): implicated, TAS (uky101) PMID:30329053; TAS PMID:30329053 | implicated via orthology, IEA based on SHOC2 (Hsa)

Further genes annotated to more specific terms (2):
- ppp1cb (protein phosphatase 1, catalytic subunit, beta isozyme)
- ppp1cbl (protein phosphatase 1, catalytic subunit, beta isoform, like)

Identifier: DOID:0080691
Synonyms: Noonan-like syndrome with loose anagen hair
Parent terms: is a RASopathy; is a loose anagen hair syndrome; is a Noonan Like Syndrome
Child terms with annotated genes: Noonan syndrome-like disorder with loose anagen hair 1 (1); Noonan syndrome-like disorder with loose anagen hair 2 (2)
